negative regulation of camp-mediated signaling
Homo sapiens, Harmonizome dataset GO Biological Process Annotations

Any process which stops, prevents, or reduces the frequency, rate or extent of cAMP-mediated signaling, a series of molecular signals in which a cell uses cyclic AMP to convert an extracellular signal into a response. (Gene Ontology, GO_0043951)

Link: http://amigo.geneontology.org/amigo/term/GO:0043951
Set type: biological process
Association: gene-biological process associations from curated gene annotations
Measurement: association by literature curation

Genes (7):
CRTC3, CDC34, UBE2B, CRHR2, PDE3B, RGS2, MGRN1
